Organism: Homo sapiens
Source: Harmonizome dataset GeneRIF Biological Term Annotations
Set type: biological term
Association: gene-biological term associations from literature-supported statements describing functions of genes
Measurement: association by literature curation

Genes (8):
- NPPA (natriuretic peptide A)
- IL22 (interleukin 22)
- KIR3DS1 (killer cell immunoglobulin like receptor, three Ig domains and short cytoplasmic tail 1)
- NPPC (natriuretic peptide C)
- NPPB (natriuretic peptide B)
- IL17A (interleukin 17A)
- NOTCH1 (notch receptor 1)
- TNFRSF1A (TNF receptor superfamily member 1A)

Gene set: containment
